Organism: Homo sapiens
Source: Enrichr library Rummagene transcription factors
Set type: gene sets mined from supplementary tables of open-access papers
Resource: https://rummagene.com/

Genes (29):
FAM47DP, KCNE4, FAM47A, DNAJB2, PARP16, RASGRP3, ZBTB14, MFF, OR10A4, COX15, CARHSP1, DGKE, MOB3A, RGS10, PPIP5K1, H6PD, HPGD, FAM47B, CDR2, PLCG2, KMT5B, RASA2, ATG14, RPP25, DAPP1,
EEF1B2, CLDN16, ZNF668, FAM47C

Set: PMC10243915-uxad037 Suppl Supplementary Table s1a.pdf-125-REST REST
Study: PMC10243915
